GO term: double-strand break repair via single-strand annealing
Species: Candida tropicalis MYA-3404
Database: Gene Ontology annotations
Description: Repair of a DSB made between two repeated sequences oriented in the same direction occurs primarily by the single strand annealing pathway. The ends of the break are processed by a 5' to 3' exonuclease, exposing complementary single-strand regions of the direct repeats that can anneal, resulting in a deletion of the unique DNA between the direct repeats.
Identifier: GO:0045002
Parent terms: is a double-strand break repair
Aspect: biological process
Evidence codes: IEA electronic annotation

Genes annotated directly (1):
- RAD59 (Rad59p): acts upstream of or within, IEA
